Organism: Homo sapiens
Source: miEAA, KEGG mature (part 2 of 2)

microRNAs, continued:
hsa-miR-212-3p, hsa-miR-4804-3p, hsa-miR-320e, hsa-miR-545-5p, hsa-miR-4751, hsa-miR-4686, hsa-miR-6513-3p, hsa-miR-376a-3p, hsa-miR-367-3p, hsa-miR-378b, hsa-miR-10a-3p, hsa-miR-106a-3p, hsa-miR-1271-3p, hsa-miR-34c-5p, hsa-miR-338-3p, hsa-miR-4719, hsa-miR-6513-5p, hsa-miR-940, hsa-miR-4670-5p, hsa-miR-377-5p, hsa-miR-1271-5p, hsa-miR-320c, hsa-miR-6500-3p, hsa-miR-3666, hsa-miR-133a-5p,
hsa-miR-23a-5p, hsa-miR-519c-3p, hsa-miR-590-3p, hsa-miR-4264, hsa-miR-149-5p, hsa-miR-6791-3p, hsa-miR-548u, hsa-miR-935, hsa-miR-7155-3p, hsa-miR-1281, hsa-miR-6786-5p, hsa-miR-4772-3p, hsa-miR-4661-3p, hsa-miR-18b-3p, hsa-miR-20b-3p, hsa-miR-3688-5p, hsa-miR-500a-5p, hsa-miR-200b-5p, hsa-miR-31-5p, hsa-miR-656-3p, hsa-miR-26b-3p, hsa-miR-302c-5p, hsa-miR-299-3p, hsa-miR-301a-5p, hsa-miR-6777-5p,
hsa-miR-644a, hsa-miR-548v, hsa-miR-4721, hsa-miR-4458, hsa-miR-516b-3p, hsa-miR-6856-5p, hsa-miR-7160-5p, hsa-miR-4715-3p, hsa-miR-8064, hsa-miR-548au-5p, hsa-miR-4776-5p, hsa-miR-30c-1-3p, hsa-miR-548aq-5p, hsa-miR-4275, hsa-miR-4433a-5p, hsa-miR-665, hsa-miR-365b-5p, hsa-miR-3129-3p, hsa-miR-1301-3p, hsa-miR-6871-3p, hsa-miR-494-3p, hsa-miR-3145-5p, hsa-miR-5588-3p, hsa-miR-6734-3p, hsa-miR-548ay-3p,
hsa-miR-519a-5p, hsa-miR-6130, hsa-miR-186-5p, hsa-miR-548ap-5p, hsa-miR-365a-3p, hsa-miR-1178-3p, hsa-miR-4729, hsa-miR-3158-5p, hsa-miR-6799-5p, hsa-miR-6867-3p, hsa-miR-4324, hsa-miR-873-5p, hsa-miR-200a-3p, hsa-miR-3926, hsa-miR-199a-3p, hsa-miR-3609, hsa-miR-4756-5p, hsa-miR-622, hsa-miR-486-3p, hsa-miR-1248, hsa-miR-4659a-5p, hsa-miR-522-5p, hsa-miR-6071, hsa-miR-762, hsa-let-7a-2-3p,
hsa-miR-4302, hsa-miR-6503-3p, hsa-miR-4268, hsa-miR-1294, hsa-miR-4786-5p, hsa-miR-330-3p, hsa-miR-520a-3p, hsa-miR-6797-5p, hsa-miR-6815-3p, hsa-miR-4781-3p, hsa-miR-1236-3p, hsa-miR-4486, hsa-miR-5571-3p, hsa-miR-29a-5p, hsa-miR-4325, hsa-miR-4724-3p, hsa-miR-6745, hsa-miR-892b, hsa-miR-215-5p, hsa-miR-642b-5p, hsa-miR-4736, hsa-miR-532-3p, hsa-miR-7852-3p, hsa-miR-5582-3p, hsa-miR-487a-5p,
hsa-miR-7-2-3p, hsa-miR-7162-3p, hsa-miR-30e-3p, hsa-miR-6792-5p, hsa-miR-296-5p, hsa-let-7f-1-3p, hsa-miR-550a-5p, hsa-miR-409-5p, hsa-miR-6732-3p, hsa-miR-544a, hsa-miR-1288-5p, hsa-miR-100-5p, hsa-miR-155-3p, hsa-miR-3622a-3p, hsa-miR-646, hsa-miR-6807-5p, hsa-miR-4472, hsa-miR-92a-2-5p, hsa-miR-331-5p, hsa-miR-4534, hsa-miR-6733-5p, hsa-miR-4666b, hsa-miR-6884-5p, hsa-miR-5000-3p, hsa-miR-6072,
hsa-miR-8052, hsa-miR-922, hsa-miR-124-5p, hsa-miR-3619-3p, hsa-miR-4764-5p, hsa-miR-30a-5p, hsa-miR-1253, hsa-miR-4762-3p, hsa-miR-4506, hsa-miR-136-5p, hsa-miR-124-3p, hsa-miR-92b-5p, hsa-miR-4642, hsa-miR-4269, hsa-miR-4645-5p, hsa-miR-222-5p, hsa-miR-3148, hsa-miR-548as-3p, hsa-miR-5004-3p, hsa-let-7b-3p, hsa-miR-5010-3p, hsa-miR-320a-3p, hsa-miR-7152-5p, hsa-miR-4644, hsa-miR-192-3p,
hsa-miR-7156-3p, hsa-miR-5693, hsa-miR-584-5p, hsa-miR-130a-5p, hsa-miR-487a-3p, hsa-miR-4662a-3p, hsa-miR-4741, hsa-miR-1277-5p, hsa-miR-6743-5p, hsa-miR-4455, hsa-miR-4289, hsa-miR-548aj-3p, hsa-miR-216b-3p, hsa-miR-6842-3p, hsa-miR-6825-3p, hsa-miR-3667-3p, hsa-miR-519a-3p, hsa-miR-4529-5p, hsa-miR-3145-3p, hsa-miR-877-5p, hsa-miR-211-5p, hsa-miR-548aw, hsa-miR-3652, hsa-miR-744-5p, hsa-miR-7515,
hsa-miR-130b-5p, hsa-miR-1183, hsa-miR-5001-5p, hsa-miR-7156-5p, hsa-miR-6768-3p, hsa-miR-6888-5p, hsa-miR-361-3p, hsa-miR-1290, hsa-miR-1180-3p, hsa-miR-6076, hsa-miR-454-3p, hsa-miR-3617-5p, hsa-miR-4524a-5p, hsa-miR-3617-3p, hsa-miR-4776-3p, hsa-miR-6128, hsa-miR-577, hsa-miR-4680-5p, hsa-miR-202-5p, hsa-miR-134-3p, hsa-miR-5583-5p, hsa-miR-411-5p, hsa-miR-6868-3p, hsa-miR-219b-5p, hsa-miR-151b,
hsa-miR-363-5p, hsa-miR-627-3p, hsa-miR-6716-5p, hsa-miR-493-5p, hsa-miR-542-3p, hsa-miR-6744-3p, hsa-miR-27a-5p, hsa-miR-425-5p, hsa-miR-548x-5p, hsa-miR-3978, hsa-miR-296-3p, hsa-miR-6801-3p, hsa-miR-1825, hsa-miR-5047, hsa-miR-769-3p, hsa-miR-3663-5p, hsa-miR-5787, hsa-miR-551b-5p, hsa-miR-515-5p, hsa-miR-18b-5p, hsa-miR-4638-3p, hsa-miR-6827-5p, hsa-miR-6733-3p, hsa-miR-4699-5p, hsa-miR-3977,
hsa-miR-4725-3p, hsa-miR-6765-3p, hsa-miR-4429, hsa-miR-4440, hsa-miR-9500, hsa-miR-576-3p, hsa-miR-4769-5p, hsa-miR-133a-3p, hsa-miR-4495, hsa-miR-4434, hsa-miR-3689a-5p, hsa-miR-4326, hsa-miR-4690-3p, hsa-miR-7158-3p, hsa-miR-4633-5p, hsa-miR-10b-3p, hsa-miR-1226-3p, hsa-miR-1910-3p, hsa-miR-3915, hsa-miR-495-3p, hsa-miR-607, hsa-miR-4697-3p, hsa-miR-3170, hsa-miR-593-3p, hsa-miR-518d-5p,
hsa-miR-4716-5p, hsa-miR-3686, hsa-miR-641, hsa-miR-142-5p, hsa-miR-655-3p, hsa-miR-4295, hsa-miR-2909, hsa-miR-6875-3p, hsa-miR-624-5p, hsa-miR-548g-3p, hsa-miR-337-5p, hsa-miR-887-5p, hsa-miR-6721-5p, hsa-miR-4744, hsa-miR-5196-5p, hsa-miR-199b-5p, hsa-miR-4288, hsa-miR-5094, hsa-miR-214-5p, hsa-miR-1262, hsa-miR-4266, hsa-miR-17-3p, hsa-miR-548p, hsa-miR-6755-5p, hsa-miR-499a-3p,
hsa-miR-3529-3p, hsa-miR-4775, hsa-miR-3689b-5p, hsa-miR-502-5p, hsa-miR-5003-5p, hsa-miR-764, hsa-miR-6794-5p, hsa-miR-25-5p, hsa-miR-6822-5p, hsa-miR-4478, hsa-miR-29c-3p, hsa-miR-107, hsa-miR-599, hsa-miR-8067, hsa-miR-624-3p, hsa-miR-29a-3p, hsa-miR-1260a, hsa-miR-2114-5p, hsa-miR-510-3p, hsa-miR-3685, hsa-miR-23b-3p, hsa-miR-4687-3p, hsa-miR-33b-5p, hsa-miR-181a-2-3p, hsa-miR-3927-5p,
hsa-miR-4657, hsa-miR-424-5p, hsa-miR-3199, hsa-miR-6815-5p, hsa-miR-6508-3p, hsa-miR-1236-5p, hsa-miR-3151-5p, hsa-miR-193b-3p, hsa-miR-508-5p, hsa-miR-483-5p, hsa-miR-6808-5p, hsa-miR-6750-5p, hsa-miR-4766-5p, hsa-miR-580-3p, hsa-miR-7845-5p, hsa-miR-6715a-3p, hsa-miR-548aa, hsa-miR-6779-5p, hsa-miR-561-3p, hsa-miR-543, hsa-miR-4482-5p, hsa-miR-206, hsa-miR-323b-3p, hsa-miR-132-5p, hsa-miR-421,
hsa-miR-885-3p, hsa-miR-6732-5p, hsa-miR-128-1-5p, hsa-miR-642a-5p, hsa-miR-4795-5p, hsa-miR-5089-3p, hsa-miR-6747-5p, hsa-miR-4309, hsa-miR-223-3p, hsa-miR-6736-3p, hsa-miR-155-5p, hsa-miR-191-5p, hsa-miR-218-1-3p, hsa-miR-4791, hsa-miR-8073, hsa-miR-1184, hsa-miR-10b-5p, hsa-miR-4329, hsa-miR-7160-3p, hsa-miR-214-3p, hsa-miR-491-5p, hsa-miR-4799-5p, hsa-miR-4726-5p, hsa-miR-6752-3p, hsa-miR-3912-5p,
hsa-miR-542-5p, hsa-miR-6818-5p, hsa-miR-3163, hsa-miR-153-5p, hsa-miR-4801, hsa-miR-383-5p, hsa-miR-6860, hsa-miR-548j-5p, hsa-miR-1224-3p, hsa-miR-3925-3p, hsa-miR-3937, hsa-miR-7155-5p, hsa-miR-4796-5p, hsa-miR-5580-3p, hsa-miR-6825-5p, hsa-miR-6509-3p, hsa-miR-21-5p, hsa-miR-6882-3p, hsa-miR-550a-3-5p, hsa-miR-106b-5p, hsa-let-7e-5p, hsa-miR-1206, hsa-miR-3675-3p, hsa-miR-4731-3p, hsa-miR-548w,
hsa-miR-4793-5p, hsa-miR-670-5p, hsa-miR-3674, hsa-miR-6740-5p, hsa-miR-6501-5p, hsa-miR-6878-5p, hsa-miR-496, hsa-miR-422a, hsa-miR-4511, hsa-miR-3190-3p, hsa-miR-331-3p, hsa-miR-6804-3p, hsa-miR-487b-3p, hsa-miR-6858-5p, hsa-miR-3689e, hsa-miR-4713-5p, hsa-miR-5196-3p, hsa-miR-524-5p, hsa-miR-2467-3p, hsa-miR-125b-5p, hsa-miR-205-3p, hsa-miR-4723-3p, hsa-miR-7161-3p, hsa-miR-6821-3p, hsa-miR-548am-3p,
hsa-miR-647, hsa-miR-548at-3p, hsa-miR-6843-3p, hsa-miR-6872-5p, hsa-miR-337-3p, hsa-miR-3606-3p, hsa-miR-516a-3p, hsa-miR-6514-3p, hsa-miR-8081, hsa-miR-138-2-3p, hsa-miR-6715b-5p, hsa-miR-3064-3p, hsa-miR-6752-5p, hsa-miR-5007-5p, hsa-miR-8087, hsa-miR-1185-2-3p, hsa-miR-3941, hsa-miR-545-3p, hsa-miR-3671, hsa-miR-518d-3p, hsa-miR-6787-5p, hsa-miR-376b-3p, hsa-miR-300, hsa-miR-302c-3p, hsa-miR-4423-3p,
hsa-miR-2116-3p, hsa-miR-6785-3p, hsa-miR-4781-5p, hsa-miR-133b, hsa-miR-939-5p, hsa-miR-670-3p, hsa-miR-671-5p, hsa-miR-3150b-3p, hsa-miR-518c-5p, hsa-miR-4722-3p, hsa-miR-93-5p, hsa-miR-5591-3p, hsa-miR-5590-3p, hsa-miR-3183, hsa-miR-4757-3p, hsa-miR-5190, hsa-miR-1343-3p, hsa-miR-5702, hsa-miR-6862-5p, hsa-miR-4436a, hsa-miR-5698, hsa-miR-3180, hsa-miR-6748-5p, hsa-miR-6757-5p, hsa-miR-4285,
hsa-miR-326, hsa-miR-134-5p, hsa-miR-6503-5p, hsa-miR-4718, hsa-miR-181c-5p, hsa-miR-4260, hsa-miR-770-5p, hsa-miR-518a-3p, hsa-miR-302a-3p, hsa-miR-4654, hsa-miR-2682-5p, hsa-miR-4516, hsa-miR-6794-3p, hsa-miR-8485, hsa-miR-4496, hsa-miR-1266-5p, hsa-miR-1295a, hsa-miR-589-3p, hsa-miR-4500, hsa-miR-6893-3p, hsa-miR-4720-3p, hsa-miR-4742-3p, hsa-miR-6857-3p, hsa-miR-329-5p, hsa-miR-7106-5p,
hsa-miR-8077, hsa-miR-8085, hsa-miR-5011-3p, hsa-miR-489-3p, hsa-miR-3187-5p, hsa-miR-18a-3p, hsa-miR-3613-3p, hsa-miR-548d-3p, hsa-miR-4733-5p, hsa-miR-3201, hsa-miR-6853-5p, hsa-miR-6739-3p, hsa-miR-6847-5p, hsa-miR-329-3p, hsa-miR-4667-3p, hsa-miR-423-3p, hsa-miR-197-3p, hsa-miR-6887-5p, hsa-miR-6841-5p, hsa-miR-548aj-5p, hsa-miR-4519, hsa-miR-3943, hsa-miR-6741-3p, hsa-miR-6892-5p, hsa-miR-1293,
hsa-miR-299-5p, hsa-miR-4638-5p, hsa-miR-3678-5p, hsa-miR-654-3p, hsa-miR-371b-3p, hsa-miR-5688, hsa-miR-7154-5p, hsa-miR-6757-3p, hsa-miR-6715b-3p, hsa-miR-4531, hsa-miR-4312, hsa-miR-363-3p, hsa-miR-34a-3p, hsa-miR-661, hsa-miR-4297, hsa-miR-4793-3p, hsa-miR-658, hsa-miR-4284, hsa-miR-3615, hsa-miR-4319, hsa-miR-4708-3p, hsa-miR-302b-3p, hsa-miR-6763-5p, hsa-miR-5089-5p, hsa-miR-4734,
hsa-miR-96-5p, hsa-miR-1255b-5p, hsa-miR-200c-5p, hsa-miR-3198, hsa-miR-2278, hsa-miR-660-3p, hsa-miR-6515-5p, hsa-miR-154-3p, hsa-miR-33a-5p, hsa-miR-7978, hsa-miR-1226-5p, hsa-miR-1231, hsa-miR-6805-5p, hsa-miR-7114-5p, hsa-miR-603, hsa-miR-4482-3p, hsa-miR-34b-3p, hsa-miR-548am-5p, hsa-miR-182-3p, hsa-miR-29b-3p, hsa-miR-106a-5p, hsa-miR-3200-3p, hsa-miR-1910-5p, hsa-miR-4703-3p, hsa-miR-4685-3p,
hsa-miR-708-3p, hsa-miR-4678, hsa-miR-361-5p, hsa-miR-4271, hsa-miR-4695-3p, hsa-miR-591, hsa-miR-638, hsa-miR-6756-5p, hsa-miR-520g-5p, hsa-miR-3179, hsa-miR-636, hsa-miR-651-3p, hsa-miR-541-3p, hsa-miR-4477b, hsa-miR-548t-3p, hsa-miR-199a-5p, hsa-miR-668-3p, hsa-miR-1539, hsa-miR-595, hsa-miR-488-5p, hsa-miR-2355-5p, hsa-miR-1275, hsa-miR-3123, hsa-miR-151a-5p, hsa-miR-6512-3p,
hsa-miR-6747-3p, hsa-miR-4796-3p, hsa-miR-1257, hsa-miR-1537-5p, hsa-miR-4449, hsa-miR-4490, hsa-miR-6851-3p, hsa-miR-7110-3p, hsa-miR-30d-3p, hsa-miR-3188, hsa-miR-6730-5p, hsa-miR-3916, hsa-miR-548h-3p, hsa-miR-98-5p, hsa-miR-1247-3p, hsa-miR-5197-3p, hsa-miR-1238-3p, hsa-miR-544b, hsa-miR-642a-3p, hsa-miR-142-3p, hsa-miR-8079, hsa-miR-6882-5p, hsa-miR-100-3p, hsa-miR-219b-3p, hsa-miR-548as-5p,
hsa-miR-4291, hsa-miR-3619-5p, hsa-miR-4316, hsa-miR-4732-3p, hsa-miR-6866-3p, hsa-miR-3611, hsa-miR-1972, hsa-miR-500b-3p, hsa-miR-6516-3p, hsa-miR-4790-3p, hsa-miR-4435, hsa-miR-1227-3p, hsa-miR-4310, hsa-miR-4276, hsa-miR-4427, hsa-miR-7974, hsa-miR-99a-5p, hsa-miR-3692-5p, hsa-miR-4537, hsa-miR-6728-5p, hsa-miR-194-5p, hsa-let-7i-5p, hsa-miR-371b-5p, hsa-miR-7703, hsa-miR-548n,
hsa-miR-7108-3p, hsa-miR-630, hsa-miR-522-3p, hsa-miR-2681-5p, hsa-miR-93-3p, hsa-miR-200a-5p, hsa-miR-6849-5p, hsa-miR-7973, hsa-miR-5193, hsa-miR-384, hsa-miR-6890-3p, hsa-miR-1908-5p, hsa-miR-1255b-2-3p, hsa-miR-205-5p, hsa-miR-185-5p, hsa-miR-4725-5p, hsa-miR-7151-5p, hsa-miR-4499, hsa-miR-6134, hsa-miR-4746-5p, hsa-miR-6894-5p, hsa-miR-891b, hsa-miR-196a-3p, hsa-miR-129-1-3p, hsa-miR-570-5p,
hsa-miR-1321, hsa-miR-6811-3p, hsa-miR-6720-5p, hsa-miR-4474-5p, hsa-miR-652-3p, hsa-miR-511-3p, hsa-miR-6826-5p, hsa-miR-548o-3p, hsa-miR-5587-3p, hsa-miR-4447, hsa-miR-23c, hsa-miR-3180-5p, hsa-miR-3616-5p, hsa-miR-8059, hsa-miR-3197, hsa-miR-150-3p, hsa-miR-4701-5p, hsa-miR-3160-5p, hsa-miR-3155a, hsa-miR-139-5p, hsa-miR-4745-5p, hsa-miR-6814-5p, hsa-miR-143-3p, hsa-miR-548k, hsa-miR-4653-5p,
hsa-miR-210-3p, hsa-miR-196a-5p, hsa-miR-3692-3p, hsa-miR-449a, hsa-miR-5697, hsa-miR-34c-3p, hsa-miR-140-3p, hsa-miR-1207-5p, hsa-miR-6764-3p, hsa-miR-8071, hsa-miR-488-3p, hsa-miR-8068, hsa-miR-3681-3p, hsa-miR-6883-5p, hsa-miR-6512-5p, hsa-miR-4722-5p, hsa-miR-6810-3p, hsa-miR-4761-5p, hsa-miR-335-3p, hsa-miR-6507-3p, hsa-miR-6789-5p, hsa-miR-4703-5p, hsa-miR-7-5p, hsa-miR-519d-5p, hsa-miR-548i,
hsa-miR-4476, hsa-miR-650, hsa-miR-1246, hsa-miR-193a-3p, hsa-miR-6751-5p, hsa-miR-9-5p, hsa-miR-4639-5p, hsa-miR-6722-3p, hsa-miR-6797-3p, hsa-miR-3934-5p, hsa-miR-187-3p, hsa-miR-4525, hsa-miR-552-5p, hsa-miR-4465, hsa-miR-548ar-3p, hsa-miR-526b-5p, hsa-miR-3689f, hsa-miR-7856-5p, hsa-miR-6893-5p, hsa-miR-3972, hsa-miR-6821-5p, hsa-miR-346, hsa-miR-1-3p, hsa-miR-520f-5p, hsa-miR-6133,
hsa-miR-5589-5p, hsa-miR-5683, hsa-miR-6832-3p, hsa-miR-4277, hsa-miR-513b-3p, hsa-miR-432-5p, hsa-miR-548au-3p, hsa-miR-618, hsa-miR-4520-2-3p, hsa-miR-632, hsa-miR-9-3p, hsa-let-7b-5p, hsa-miR-767-5p, hsa-miR-372-5p, hsa-miR-944, hsa-miR-505-5p, hsa-miR-4640-5p, hsa-miR-6771-5p, hsa-miR-6762-5p, hsa-miR-548ag, hsa-miR-4328, hsa-miR-6778-5p, hsa-miR-378a-3p, hsa-miR-4698, hsa-miR-302d-3p,
hsa-miR-4518, hsa-miR-382-3p, hsa-miR-6886-5p, hsa-miR-708-5p, hsa-miR-4740-5p, hsa-miR-26a-2-3p, hsa-miR-122-3p, hsa-miR-5189-5p, hsa-miR-580-5p, hsa-miR-6839-5p, hsa-miR-625-3p, hsa-miR-5093, hsa-miR-4743-5p, hsa-miR-520h, hsa-miR-1200, hsa-miR-5195-3p, hsa-miR-541-5p, hsa-miR-5590-5p, hsa-miR-212-5p, hsa-miR-5681a, hsa-miR-548t-5p, hsa-miR-4665-5p, hsa-miR-4258, hsa-miR-7113-3p, hsa-miR-548ad-5p,
hsa-miR-6806-5p, hsa-miR-3184-5p, hsa-miR-148b-3p, hsa-miR-520c-3p, hsa-miR-654-5p, hsa-miR-6895-5p, hsa-miR-377-3p, hsa-miR-188-5p, hsa-miR-877-3p, hsa-miR-379-3p, hsa-miR-6800-3p, hsa-miR-4773, hsa-miR-490-3p, hsa-miR-1193, hsa-miR-423-5p, hsa-miR-6853-3p, hsa-miR-1270, hsa-miR-548b-5p, hsa-miR-6516-5p, hsa-miR-409-3p, hsa-miR-4760-5p, hsa-miR-6514-5p, hsa-miR-548c-3p, hsa-miR-4452, hsa-miR-298,
hsa-miR-5000-5p, hsa-miR-181b-5p, hsa-miR-4643, hsa-miR-186-3p, hsa-miR-151a-3p, hsa-miR-6865-3p, hsa-miR-6834-3p, hsa-miR-3677-3p, hsa-miR-15a-5p, hsa-miR-526a-5p, hsa-miR-4709-3p, hsa-miR-4803, hsa-miR-3689d, hsa-miR-8060, hsa-miR-4527, hsa-miR-30b-5p, hsa-miR-339-5p, hsa-miR-4441, hsa-miR-4477a, hsa-miR-4652-3p, hsa-miR-4778-3p, hsa-miR-8061, hsa-miR-651-5p, hsa-miR-4767, hsa-miR-6869-5p,
hsa-miR-4697-5p, hsa-miR-548a-5p, hsa-miR-1269a, hsa-miR-4671-3p, hsa-miR-3936, hsa-miR-4728-5p, hsa-miR-4262, hsa-miR-5701, hsa-miR-4292, hsa-miR-221-3p, hsa-miR-6510-5p, hsa-miR-4656, hsa-miR-765, hsa-miR-144-3p, hsa-miR-6785-5p, hsa-miR-450b-5p, hsa-miR-6835-3p, hsa-let-7c-5p, hsa-miR-4802-3p, hsa-miR-6829-5p, hsa-miR-4777-3p, hsa-miR-152-3p, hsa-miR-122b-3p, hsa-miR-3120-3p, hsa-miR-635,
hsa-miR-6771-3p, hsa-miR-4660, hsa-miR-3135a, hsa-miR-122-5p, hsa-miR-7161-5p, hsa-miR-4770, hsa-miR-4471, hsa-miR-4768-3p, hsa-miR-3910, hsa-miR-6084

microRNA set: mTOR signaling pathway
